Natural killer (NK) cells, Brain
Mus musculus, singleCellBase

Subtypes: NK1AD; NK1a; NK1b; NK2
Papers: Depletion of NK Cells Improves Cognitive Function in the Alzheimer Disease Mouse Model | Single-Cell RNA Sequencing Reveals the Diversity of the Immunological Landscape following Central Nervous System Infection by a Murine Coronavirus
Tissue: Brain

Markers, PMID 32503894 (5):
- Cstb (cystatin B)
- Ctsc (cathepsin C)
- Itga2 (integrin alpha 2)
- Klrb1c (killer cell lectin-like receptor subfamily B member 1C)
- Ptprc (protein tyrosine phosphatase receptor type C)

Markers, PMID 32503894 (7):
- Ccl3 (C-C motif chemokine ligand 3)
- Ccl4 (C-C motif chemokine ligand 4)
- Ctsc (cathepsin C)
- Ctsd (cathepsin D)
- Itga2 (integrin alpha 2)
- Klrb1c (killer cell lectin-like receptor subfamily B member 1C)
- Ptprc (protein tyrosine phosphatase receptor type C)

Markers, PMID 32503894 (7):
- Itga2 (integrin alpha 2)
- Ctsd (cathepsin D)
- Ccl3 (C-C motif chemokine ligand 3)
- Ctsc (cathepsin C)
- Klrb1c (killer cell lectin-like receptor subfamily B member 1C)
- Ptprc (protein tyrosine phosphatase receptor type C)
- Ccl4 (C-C motif chemokine ligand 4)

Markers, PMID 32503894 (4):
- Klrb1c (killer cell lectin-like receptor subfamily B member 1C)
- Ptprc (protein tyrosine phosphatase receptor type C)
- Xcl1 (chemokine (C motif) ligand 1)
- Itga2 (integrin alpha 2)

Markers, PMID 32999036 (5):
- Bcl2 (B cell leukemia/lymphoma 2)
- Klrb1c (killer cell lectin-like receptor subfamily B member 1C)
- Klre1 (killer cell lectin-like receptor family E member 1)
- Ncr1 (natural cytotoxicity triggering receptor 1)
- Xcl1 (chemokine (C motif) ligand 1)
